Organism: Homo sapiens
Source: Enrichr library Achilles fitness
Set type: genes whose shRNA knockdown changes the fitness of a cancer cell line more than in other lines
Resource: http://www.broadinstitute.org/achilles

Fitness increased (261):
ZNF137P, BHLHE22, RBM26-AS1, PRKCE, HBE1, PPARD, PABIR3, C2orf15, PFN1, TRHR, TXNL4A, MTCH2, MCM2, LOC285819, RNF138, AP3M1, FOXK1, ADGRE2, STON2, CDC7, GABRA3, TCTN1, PAX9, DHX33, PRPF38B,
PGF, XCL1, COQ10B, INE2, SUPT16H, EIF5AL1, LOC256880, IPO9, HDAC8, KITLG, QPRT, NR3C2, GRIA2, PPME1, KLK15, MICOS10, EFHC1, MRPL38, TUBGCP4, ZNF204P, ZNF557, ATP5MF-PTCD1, HMGB1, KCNJ11, ZFP90,
PLCB3, SGIP1, RBM10, SCIN, HSD17B10, HNRNPK, TSIX, ARPC2, LOC440700, LOC100506499, CAPZB, MAX, EGFEM1P, NR4A3, PRCC, ARL16, TSKU, GNB4, C1orf167, RTL10, L1TD1, ZHX3, UTP4, LOC283299, LRRC2,
TUBGCP3, COA8, LINC00102, CD58, PHC3, DMC1, ELMOD1, RDH8, PTS, PLA2G7, YARS2, USPL1, RABEP1, ATCAY, PIGX, ROCK2, PCDHGA5, CIB3, NDUFA10, CFLAR, LIN28A, ASPH, ESM1, NEDD8, CHRNA5,
MYBL2, CA5B, CNNM4, CCNK, HACD3, RFPL1S, ATAD3C, DTWD2, NXF1, MYO1A, SPEN, EPCIP, ZNF546, PRPF8, IDH2, HLA-DRB5, GEMIN2, MDK, BTN2A3P, PDE6A, MKX, PARVA, RSPH1, SLC18B1, IL9R,
LIMD1, ABCC3, ARAP3, FUS, KLHL27, LOC100294362, MRI1, ALDH9A1, ARSD, LOC440704, UTP23, ZNF44, PSMB6, FOXP2, MCOLN2, ADORA2A-AS1, RFC1, KIF20A, GCLM, XIST, SLC4A8, NAA16, WNT4, SLC2A5, PTPN14,
PRKX, ADAM22, KIR2DS4, CWC22, ERBIN, TRIM53AP, CELF2, LOC647208, PARP10, PHACTR1, HNMT, CCDC198, TENT4A, CAMKK2, LOC100507079, MCMDC2, EGR2, ECH1, SGSM1, XCL2, SMARCE1, EBNA1BP2, FAM20A, NDUFB10, TRAF3,
PRDM4, TFPI, F11R, TTPA, ZNF136, NUCB1, LOC100129518, SF3B1, NAIP, IQCC, LOC100131257, ATP5MC3, ZG16, TUBB8, C6orf132, PSMD13, LOC389834, ARID1A, WDR82, LLPH, PRKY, FAM177A1, NAAA, RAB11FIP4, TRIM48,
TIPE3, MBOAT7, RUBCN, ZNF829, MECR, UTP14C, PSMB5, PFN4, TUBB, GAREM2, NUCKS1, TRAF1, PMM1, MICU1, PAFAH1B1, ERLIN2, HSCB, BEND2, SRSF10, LZIC, FRK, CHAF1A, SLC25A27, DNAJB13, ZNF561,
CHI3L2, C5, EIF2B1, OLIG3, CENPN, TRIM58, SMARCA4, DCAF16, EMP2, CSNK2B, SCAP, PRXL2A, TRIM49D2, PDP2, LOC729732, PPP2CA, PTCD1, BCL2L1, RAB27A, ACLY, ALX4, TM9SF3, NUAK1, ALDH3B1, AKR1B10,
ZBTB22, PPM1M, PPM1B, ITGAV, RUNDC1, EXOSC2, MC4R, SMARCB1, ABRAXAS1, GJA9-MYCBP, MED14

Fitness decreased (165):
NUDT9, PLEKHG3, TRPV5, ANKRD17, NDUFC2-KCTD14, INSRR, PAWR, PRDX1, ODC1, ZNF79, OR12D3, ENAM, RBBP6, AKNA, TAOK1, ARHGAP39, DHX30, RABL2A, BRIP1, OSR1, SULF1, SUGT1, RPTOR, LPCAT2, PSMB1,
COTL1, PCDHB5, CCL8, CPPED1, ST13P4, UNC5C, CRACR2A, TXN, CRYBB2, F2, TRIML1, IRF6, FECH, GK2, DGKQ, BARHL1, NOP16, AP3M2, BAG4, TULP4, EDA, HCN1, NR2E1, TIMM8A, PRKG2,
ACOX3, PRKAR1A, KIF16B, JOSD1, MTNR1B, ADH6, WDR83, SGPP1, COX7B2, HACL1, FOXL1, RAB17, GRIN2B, CASP7, FLG2, IGLL1, TIPRL, EIF4G1, ACOT4, PRKAR2A, ARL3, ZKSCAN4, KRT4, INA, LBP,
APAF1, ETV6, TRMT1, EPCAM, TBC1D2B, GPR143, POLA2, STX4, STK17B, RNF13, NAV3, OPN1MW, TOM1, DNAI7, IFT54, SATL1, CACNA2D1, SSTR1, FOXD3, SHOX, ATP6V1D, IGFBP5, UGT2B15, MAPKAPK2, ARF4,
PPP2R3A, APBB3, AGAP6, ADAMTS1, IL17RB, RNPEP, RABL2B, CYB561, TXNDC17, SMU1, LOC652119, JMJD1C, ZNF780B, PLXNA3, ATP12A, ANXA4, MPO, CYP3A7, RAB3A, PDE6B, UBE2J1, ABO, CTR9, CYP3A43, ZNF35,
UMODL1, ERI1, GTF2A2, CHD2, RASSF2, SOS1, SMARCA1, SNX2, ST13, HTR1E, NES, HNRNPAB, STX17, INSM1, SP4, OPN1MW2, ALDH1A1, PCDH15, XPOT, DNAH5, ZNF569, HES6, TAS2R5, SLC37A2, NAA20,
CYP3A7-CYP3A51P, SLC37A1, ARHGEF1, FAM3C, CBLL2, PDS5B, OR3A1, BRF2, DMRT3, MYEF2, ZNF124, ZNF729, PPP4R1, CYP2R1, PHLPP1

Gene list: SJSA1-bone
